negative regulation of death-inducing signaling complex assembly
Bos taurus, Gene Ontology annotations

Any process that stops, prevents or reduces the frequency, rate or extent of death-inducing signaling complex assembly.

Identifier: GO:1903073
Synonyms: down regulation of DD-mediated complex assembly; down regulation of death domain-mediated complex assembly; down regulation of death domain-mediated complex assembly involved in extrinsic apoptotic pathway; down regulation of death-inducing signaling complex assembly; down regulation of death-inducing signaling complex formation; down regulation of death-inducing signalling complex assembly
Parent terms: is a negative regulation of protein-containing complex assembly; is a regulation of death-inducing signaling complex assembly; is a negative regulation of extrinsic apoptotic signaling pathway
Regulates: negatively regulates death-inducing signaling complex assembly
Aspect: biological process
Evidence codes: IEA electronic annotation

Genes annotated directly (1):
- PARK7 (Parkinsonism associated deglycase): involved in, IEA
